Organism: Homo sapiens
Source: GenCC gene-disease validity submissions

Genes (3):
- SLC4A3 (solute carrier family 4 member 3): strong (autosomal dominant, PanelApp Australia) PMID:7949112 PMID:8640229
- ATP6V1B1 (ATPase H+ transporting V1 subunit B1): definitive (autosomal dominant, Natera)
- SLC4A1 (solute carrier family 4 member 1 (Diego blood group)): strong (autosomal dominant, Labcorp Genetics (formerly Invitae)) PMID:9312167 PMID:9600966; supportive (autosomal dominant, Orphanet); strong (autosomal dominant, G2P); strong (autosomal recessive, G2P); 2 more

Disease: autosomal dominant distal renal tubular acidosis
Identifier: MONDO:0008368
